microRNA set: late endosome to vacuole transport (GO:0045324)
Species: Mus musculus
Database: miEAA, GO Annotations indirect mature

microRNAs (11):
- mmu-miR-669a-3-3p
- mmu-miR-142a-5p
- mmu-miR-17-5p
- mmu-miR-669a-3p
- mmu-miR-376b-3p
- mmu-miR-30e-5p
- mmu-miR-26a-5p
- mmu-miR-362-5p
- mmu-miR-219a-5p
- mmu-miR-669o-3p
- mmu-miR-3112-5p
